positive regulation of lens fiber cell differentiation (GO:1902748)
Rattus norvegicus, miEAA, GO Annotations indirect mature

microRNAs (8):
- rno-miR-200a-3p
- rno-miR-192-5p
- rno-miR-200b-3p
- rno-miR-9a-5p
- rno-miR-200c-3p
- rno-miR-429
- rno-miR-215
- rno-miR-141-3p
